Organism: Candida parapsilosis CDC317
Source: Gene Ontology annotations
Aspect: biological process
Evidence codes: IEA electronic annotation

Genes annotated directly (1):
- NCE103 (carbonate dehydratase): acts upstream of or within, IEA

GO term: carbon utilization
A series of processes that forms an integrated mechanism by which a cell or an organism detects the depletion of primary carbon sources and then activates genes to scavenge the last traces of the primary carbon source and to transport and metabolize alternative carbon sources such as carbon dioxide or carbonic acid. The utilization process begins when the cell or organism detects carbon levels, includes the activation of genes whose products detect, transport or metabolize carbon-containing substances, and ends when carbon is incorporated into the cell or organism's metabolism.
Identifier: GO:0015976
Synonyms: carbon utilization by utilization of organic compounds; heterotrophy
Parent terms: is a response to nutrient levels
